GO term: response to interleukin-18
Species: Homo sapiens
Database: Gene Ontology annotations
Description: Any process that results in a change in state or activity of a cell or an organism (in terms of movement, secretion, enzyme production, gene expression, etc.) as a result of an interleukin-18 stimulus.
Identifier: GO:0070673
Synonyms: response to IL-18
Parent terms: is a response to cytokine
Child terms with annotated genes: cellular response to interleukin-18 (6)
Aspect: biological process
Evidence codes: IEA electronic annotation

Genes annotated directly (2):
- NFKBIZ (NFKB inhibitor zeta): involved in, IEA
- CLDN1 (claudin 1): involved in, IEA

Further genes annotated to more specific terms (6):
- AKT1 (AKT serine/threonine kinase 1)
- IL18 (interleukin 18)
- IL18R1 (interleukin 18 receptor 1)
- IL18RAP (interleukin 18 receptor accessory protein)
- PDGFB (platelet derived growth factor subunit B)
- PIK3R1 (phosphoinositide-3-kinase regulatory subunit 1)
